Organism: Rattus norvegicus
Source: Gene Ontology annotations
Aspect: biological process
Evidence codes: ISO sequence orthology

Genes annotated directly (1):
- Pithd1 (PITH domain containing 1): acts upstream of or within, ISO

GO term: penetration of cumulus oophorus
The infiltration by sperm of the cumulus oophorus to reach the oocyte. The process involves digestive enzymes from a modified lysosome called the acrosome, situated at the head of the sperm.
Identifier: GO:0061956
Synonyms: penetration of cumulus cells layer; penetration of cumulus mass
Parent terms: is a multicellular organismal reproductive process; part of single fertilization
